Organism: Homo sapiens
Source: DisGeNET, all sources
Class: Neoplastic Process

Score 0.1 to 0.3 (1):
KIT

Score below 0.1, mostly text-mined (10):
PDGFRA ANO1 CD55 DPP4 EGFR GJA1 TNC IGF1R TP53 PROM1

Disease: Gastric Gastrointestinal Stromal Tumor
UMLS: C1333768
